ELOVL1
Homo sapiens, miEAA, miRTarBase mature

microRNAs (22):
hsa-let-7b-5p, hsa-miR-124-3p, hsa-miR-16-5p, hsa-miR-185-5p, hsa-miR-192-5p, hsa-miR-196a-5p, hsa-miR-215-5p, hsa-miR-3616-3p, hsa-miR-3934-5p, hsa-miR-4306, hsa-miR-455-3p, hsa-miR-4644, hsa-miR-484, hsa-miR-513a-5p, hsa-miR-5192, hsa-miR-552-3p, hsa-miR-5587-5p, hsa-miR-652-3p, hsa-miR-6802-5p, hsa-miR-6815-5p, hsa-miR-6865-5p, hsa-miR-6880-5p
